Gene set: toggle
Species: Homo sapiens
Database: Harmonizome dataset GeneRIF Biological Term Annotations
Set type: biological term
Association: gene-biological term associations from literature-supported statements describing functions of genes
Measurement: association by literature curation

Genes (7):
- ADORA3 (adenosine A3 receptor)
- IFI16 (interferon gamma inducible protein 16)
- FOXP3 (forkhead box P3)
- UNC119 (unc-119 lipid binding chaperone)
- KAT2B (lysine acetyltransferase 2B)
- ARL3 (ARF like GTPase 3)
- KLF10 (KLF transcription factor 10)
